Organism: Danio rerio
Source: Alliance of Genome Resources disease annotations
Evidence codes: IEA electronic annotation

Associated genes (2):
- dag1 (dystroglycan 1): marker via orthology, IEA based on DAG1 (Hsa)
- fktn (fukutin): implicated via orthology, IEA based on FKTN (Hsa), Fktn (Mmu) | marker via orthology, IEA based on FKTN (Hsa)

Disease: Fukuyama congenital muscular dystrophy
A congenital muscular dystrophy-dystroglycanopathy type A that is characterized by muscle weakness, failure to thrive, severe intellectual and developmental disability, impaired vision and cardiac abnormalities and has material basis in mutation in the FKTN gene that produces the fukutin protein.
Identifier: DOID:0050559
Synonyms: FCMD; Fukuyama CMD; Fukuyama muscular dystrophy; Fukuyama Syndrome; Fukuyama type cerebromuscular dystrophy; Fukuyama type congenital muscular dystrophy
Parent terms: is a congenital muscular dystrophy-dystroglycanopathy type A
